Signature: Viral_Okamoto06_36genes
Species: Homo sapiens
Database: GeneSigDB
Description: TABLE 2. The 36 genes commonly associated with the multicentric occurrence?associated genes and the multicentric recurrence?associated genes *Using Student's t-test  P1 and P2 values were determined by comparing the gene-expression levels between the multicentric hepatocellular carcinoma group and the single nodular hepatocellular carcinoma group and between the group of patients with multicentric recurrence and the group of those without recurrence  respectively. **Up and down indicate that the gene expressions were upregulated and downregulated in both the patients in the multicentric hepatocellular carcinoma group and those with multicentric recurrence.
Tissue: Viral
Study organism: Human
Platform: Agilent_Human1_cDNA
Source paper: PMID 16788756, Table21

Genes (29):
AHCYL1, CD14, CDC5L, CNP, CYP1A2, DPT, EIF2S3, FES, HBP1, HLA-DQA1, IGBP1, ITGB2, LGALS1, LITAF, MNDA, MPP1, PCOLCE, PTPRC, RPA3, SLC12A7, SLC15A3, SLK, SNRPG, SPON2, SQLE,
SRPX, STMN1, TRIM25, VDAC2
